Organism: Homo sapiens
Source: Harmonizome dataset HPO Gene-Disease Associations
Set type: phenotype
Association: gene-phenotype associations by mapping disease genes to disease phenotypes
Measurement: association by data aggregation

Genes (20):
SLC25A13 AXIN1 IGF2R ABCB11 TP53 H19 SLC37A4 PIK3CA SERPINA1 MET FAH JAG1 APC G6PC1 CASP8 UROD CTNNB1 HMBS PDGFRL HFE

Set: hepatocellular carcinoma
A primary malignant neoplasm of epithelial liver cells. It ranges from a well-differentiated tumor with EPITHELIAL CELLS indistinguishable from normal HEPATOCYTES to a poorly differentiated neoplasm. The cells may be uniform or markedly pleomorphic, or form GIANT CELLS. Several classification schemes have been suggested.. Tumors or cancer of the LIVER.|A malignant tumor that arises from hepatocytes. Hepatocellular carcinoma is relatively rare in the United States but very common in all African countries south of the Sahara and in Southeast Asia. Most cases are seen in patients over the age of 50 years, but this tumor can also occur in younger individuals and even in children. Hepatocellular carcinoma is more common in males than females and is associated with hepatitis B, hepatitis C, chronic alcohol abuse and cirrhosis. Serum elevation of alpha-fetoprotein occurs in a large percentage of patients with hepatocellular carcinoma. Grossly, hepatocellular carcinoma may present as a single mass, as multiple nodules, or as diffuse liver involvement. Microscopically, there is a wide range of differentiation from tumor to tumor (well differentiated to poorly differentiated tumors). Hepatocellular carcinomas quickly metastasize to regional lymph nodes and lung. The overall median survival of untreated liver cell carcinoma is about 4 months. The most effective treatment of hepatocellular carcinoma is complete resection of the tumor. Lately, an increasing number of tumors have been treated with liver transplantation. --2002|A malignant tumor that arises from hepatocytes. Hepatocellular carcinoma is relatively rare in the United States but very common in all African countries south of the Sahara and in Southeast Asia. Most cases are seen in patients over the age of 50 years, but this tumor can also occur in younger individuals and even in children. Hepatocellular carcinoma is more common in males than females and is associated with hepatitis B, hepatitis C, chronic alcohol abuse and cirrhosis. Serum elevation of alpha-fetoprotein occurs in a large percentage of patients with hepatocellular carcinoma. Grossly, hepatocellular carcinoma may present as a single mass, as multiple nodules, or as diffuse liver involvement. Microscopically, there is a wide range of differentiation from tumor to tumor (well differentiated to poorly differentiated tumors). Hepatocellular carcinomas quickly metastasize to regional lymph nodes and lung. The overall median survival of untreated liver cell carcinoma is about 4 months. The most effective treatment of hepatocellular carcinoma is complete resection of the tumor. Lately, an increasing number of tumors have been treated with liver transplantation. (Experimental Factor Ontology, EFO_0000182)
Link: http://compbio.charite.de/hpoweb/showterm?id=HP:0001402
